# actin monomer binding

Organism: Homo sapiens
Source: Gene Ontology annotations
Aspect: molecular function
Evidence codes: IBA biological aspect of ancestor; IDA direct assay; IEA electronic annotation; IMP mutant phenotype; IPI physical interaction; ISS sequence or structural similarity; TAS traceable author statement

Binding to monomeric actin, also known as G-actin.

Genes annotated directly (21):
- ABITRAM (actin binding transcription modulator): enables, ISS; IBA; IEA
- ABL1 (ABL proto-oncogene 1, non-receptor tyrosine kinase): enables, TAS PMID:20841568; IEA
- ABL2 (ABL proto-oncogene 2, non-receptor tyrosine kinase): enables, TAS PMID:20841568; IEA
- COBL (cordon-bleu WH2 repeat protein): enables, IEA; ISS; IBA
- CORO1A (coronin 1A): enables, IMP PMID:23100250
- LIMA1 (LIM domain and actin binding 1): enables, IDA PMID:12566430
- LMOD2 (leiomodin 2): enables, IMP PMID:25250574
- LMOD3 (leiomodin 3): enables, IMP PMID:25250574
- MRTFA (myocardin related transcription factor A): enables, ISS
- MTSS1 (MTSS I-BAR domain containing 1): enables, IDA PMID:12570871
- MYL2 (myosin light chain 2): enables, IDA PMID:9180271
- MYL3 (myosin light chain 3): enables, IDA PMID:16675844
- MYL4 (myosin light chain 4): enables, IDA PMID:9180271; IBA
- NOS3 (nitric oxide synthase 3): enables, IPI with ACTB PMID:17502619
- PFN1 (profilin 1): enables, IDA PMID:18573880
- PFN2 (profilin 2): enables, IPI with UniProtKB:P68135 PMID:7758455
- PFN4 (profilin family member 4): enables, IBA
- PRKCE (protein kinase C epsilon): enables, ISS; IEA
- TMSB4X (thymosin beta 4 X-linked): enables, IDA PMID:1999398; IEA; IBA
- TWF1 (twinfilin actin binding protein 1): enables, IBA; IEA; ISS PMID:12807912; ISS (part of barbed-end actin filament capping) PMID:18837697
- TWF2 (twinfilin actin binding protein 2): enables, IBA; IEA; ISS PMID:12807912; ISS (part of barbed-end actin filament capping) PMID:18837697

Genes annotated directly: enables, IEA; IBA (4):
- TMSB10 (thymosin beta 10)
- TMSB15A (thymosin beta 15A)
- TMSB15B (thymosin beta 15B)
- TMSB4Y (thymosin beta 4 Y-linked)

Genes annotated directly: enables, IEA (4):
- PKNOX2 (PBX/knotted 1 homeobox 2)
- MTSS2 (MTSS I-BAR domain containing 2)
- TMSB15C (thymosin beta 15C)
- COBLL1 (cordon-bleu WH2 repeat protein like 1)

Identifier: GO:0003785
Synonyms: G actin binding
Parent terms: is a actin binding
